# Conjunctivitis

Organism: Homo sapiens
Source: DisGeNET, all sources
Class: Disease or Syndrome

Score 0.1 to 0.3 (54):
- MMP2 (matrix metallopeptidase 2)
- PTAFR (platelet activating factor receptor)
- BTD (biotinidase)
- BTK (Bruton tyrosine kinase)
- CD19 (CD19 molecule)
- CD79A (CD79a molecule)
- CD79B (CD79b molecule)
- LRBA (LPS responsive beige-like anchor protein)
- COL7A1 (collagen type VII alpha 1 chain)
- CR2 (complement C3d receptor 2)
- DDB2 (damage specific DNA binding protein 2)
- DKC1 (dyskerin pseudouridine synthase 1)
- DNASE1L3 (deoxyribonuclease 1L3)
- ERCC2 (ERCC excision repair 2, TFIIH core complex helicase subunit)
- ERCC6 (ERCC excision repair 6, chromatin remodeling factor)
- ERF (ETS2 repressor factor)
- FGFR2 (fibroblast growth factor receptor 2)
- FOXC2 (forkhead box C2)
- GNAS (GNAS complex locus)
- HLA-B (major histocompatibility complex, class I, B)
- IGHM (immunoglobulin heavy constant mu)
- IGLL1 (immunoglobulin lambda like polypeptide 1)
- MMP1 (matrix metallopeptidase 1)
- PIK3R1 (phosphoinositide-3-kinase regulatory subunit 1)
- PLG (plasminogen)
- POLH (DNA polymerase eta)
- PSMB4 (proteasome 20S subunit beta 4)
- PSMB8 (proteasome 20S subunit beta 8)
- PSMB9 (proteasome 20S subunit beta 9)
- RAG1 (recombination activating 1)
- RAG2 (recombination activating 2)
- TCF3 (transcription factor 3)
- TNFRSF1A (TNF receptor superfamily member 1A)
- UROS (uroporphyrinogen III synthase)
- WAS (WASP actin nucleation promoting factor)
- WIPF1 (WAS/WASL interacting protein family member 1)
- XPA (XPA, DNA damage recognition and repair factor)
- XPC (XPC complex subunit, DNA damage recognition and repair factor)
- TP63 (tumor protein p63)
- STX16 (syntaxin 16)
- IKZF1 (IKAROS family zinc finger 1)
- GJB6 (gap junction protein beta 6)
- TNFRSF13B (TNF receptor superfamily member 13B)
- BLNK (B cell linker)
- ICOS (inducible T cell costimulator)
- MBTPS2 (membrane bound transcription factor peptidase, site 2)
- SAMD9 (sterile alpha motif domain containing 9)
- FERMT1 (FERM domain containing kindlin 1)
- SLC39A4 (solute carrier family 39 member 4)
- LRRC8A (leucine rich repeat containing 8 VRAC subunit A)
- NLRC4 (NLR family CARD domain containing 4)
- USB1 (U6 snRNA biogenesis phosphodiesterase 1)
- NLRP3 (NLR family pyrin domain containing 3)
- TNFRSF13C (TNF receptor superfamily member 13C)

Score below 0.1, mostly text-mined (28):
- ALB (albumin)
- ALK (ALK receptor tyrosine kinase)
- CD14 (CD14 molecule)
- GYPA (glycophorin A (MNS blood group))
- IFNGR1 (interferon gamma receptor 1)
- IL4 (interleukin 4)
- CXCL8 (C-X-C motif chemokine ligand 8)
- IL10 (interleukin 10)
- IL12B (interleukin 12B)
- IL13 (interleukin 13)
- IMPA1 (inositol monophosphatase 1)
- LGALS1 (galectin 1)
- MBL2 (mannose binding lectin 2)
- PCOS1 (polycystic ovary syndrome 1)
- CCL17 (C-C motif chemokine ligand 17)
- SOD3 (superoxide dismutase 3)
- STAT6 (signal transducer and activator of transcription 6)
- TEK (TEK receptor tyrosine kinase)
- TNF (tumor necrosis factor)
- TYR (tyrosinase)
- AOC3 (amine oxidase copper containing 3)
- IGF2BP1 (insulin like growth factor 2 mRNA binding protein 1)
- PLD3 (phospholipase D family member 3)
- MBL3P (mannose-binding lectin family member 3, pseudogene)
- HM13 (histocompatibility minor 13)
- IMMP1L (inner mitochondrial membrane peptidase subunit 1)
- AD11 (Alzheimer disease-11)
- ERVK-19 (endogenous retrovirus group K member 19, envelope)

UMLS: C0009763
